# mesenchymal cell proliferation

Organism: Homo sapiens
Source: Harmonizome dataset GO Biological Process Annotations 2015
Set type: biological process

The multiplication or reproduction of cells, resulting in the expansion of a mesenchymal cell population. A mesenchymal cell is a cell that normally gives rise to other cells that are organized as three-dimensional masses, rather than sheets. (Gene Ontology, GO_0010463)

Genes (13):
- MSX1 (msh homeobox 1)
- GPC3 (glypican 3)
- HAND2 (heart and neural crest derivatives expressed 2)
- CTNNB1 (catenin beta 1)
- FGFR2 (fibroblast growth factor receptor 2)
- FGF4 (fibroblast growth factor 4)
- FGF7 (fibroblast growth factor 7)
- STAT1 (signal transducer and activator of transcription 1)
- OSR1 (odd-skipped related transcription factor 1)
- BMP7 (bone morphogenetic protein 7)
- BMP2 (bone morphogenetic protein 2)
- SHH (sonic hedgehog signaling molecule)
- BMP4 (bone morphogenetic protein 4)

Link: http://amigo.geneontology.org/amigo/term/GO:0010463
